Hamamy Syndrome
Rattus norvegicus, Rat Genome Database disease ontology annotations

Identifier: DOID:9006817
Synonyms: CRANIOFACIAL DYSPLASIA - OSTEOPENIA SYNDROME; HMMS; IRX5-RELATED CONDITION; severe hypertelorism with midface prominence, myopia, intellectual disability, and bone fragility; severe hypertelorism with midface prominence, myopia, mental retardation, and bone fragility
Parent terms: is a bone disease; is a intellectual disability; is a myopia; is a syndrome; is a Hypertelorism
Evidence codes: ISO sequence orthology

Genes annotated directly (1):
- Irx5 (iroquois homeobox 5): ISO from CTD; ISO from OMIM; ISO from ClinVar PMID:25741868
